Organism: Xenopus tropicalis
Source: Gene Ontology annotations
Aspect: molecular function
Evidence codes: IBA biological aspect of ancestor

Genes annotated directly (2):
- abcc6 (ATP binding cassette subfamily C member 6): enables, IBA
- abcc1 (ATP binding cassette subfamily C member 1): enables, IBA

GO term: glutathione transmembrane transporter activity
Enables the transfer of glutathione, the tripeptide glutamylcysteinylglycine, from one side of a membrane to the other.
Identifier: GO:0034634
Parent terms: is a tripeptide transmembrane transporter activity; is a modified amino acid transmembrane transporter activity; is a sulfur compound transmembrane transporter activity
